lipid droplet (GO:0005811)
Caenorhabditis elegans, WormEnrichr library Coexpression Predicted GO Cellular Component 2018

Set type: genes predicted for the term from their co-expression with genes already linked to it

Genes (166):
gst-42, F54D5.7, elo-9, dcar-1, ZC443.1, F58A6.1, pacs-1, aagr-1, alh-13, prx-6, ZK1290.5, gcst-1, ech-8, snx-17, acox-1.2, elo-2, asp-4, amt-4, txt-11, sgk-1, acox-1.1, gta-1, lec-4, B0395.3, acox-1.6,
R04B3.2, exc-15, ppt-1, C31H2.4, sulp-8, elt-7, F53C11.1, ctsa-2, C45E5.1, haf-9, lonp-2, Y12A6A.1, agxt-1, H20E11.1, tba-8, tba-4, mrps-31, vem-1, B0228.7, Y39G8B.1, ergi-2, B0252.1, ges-1, Y105C5A.24, cdh-10,
bgal-2, cpt-6, hrg-1, Y18D10A.3, best-18, nhr-80, argn-1, prx-5, eppl-1, pho-1, his-40, C15B12.1, F54E2.1, kmo-1, Y87G2A.2, hpo-8, ver-3, dhp-1, R09F10.1, maoc-1, pcp-2, tmem-135, his-3, jmjc-1, C04E12.5,
R11F4.1, his-2, fat-6, R102.4, F11F1.1, elo-5, F56F10.1, twk-25, his-11, C26B9.5, aman-3, sec-22, got-1.2, fbp-1, acox-1.4, gas-1, F32H5.1, nhr-8, pgm-2, erd-2.1, acly-1, hpo-6, acox-3, cln-3.1, irg-8,
C29F3.7, pcp-3, dve-1, aco-1, Y105E8B.9, fce-1, dao-3, Y38F2AR.12, ctl-2, C34H4.1, his-44, elo-6, psa-3, kin-16, glo-1, K02G10.5, T20B3.1, C53B4.3, smp-2, mans-2, gldc-1, D2092.4, nhr-69, cytb-5.1, C33G3.4,
suca-1, atf-4, ctl-1, prx-1, mecr-2, F22B8.7, C26C6.9, gsnl-1, ech-5, tag-10, C17B7.5, pgph-3, gstk-1, gad-3, mpc-1, prx-13, Y53F4B.39, ech-7, dhs-28, rhr-2, cld-9, dod-19, R07E3.1, mrpl-15, hpd-1,
dnj-7, ile-2, dhs-4, F35F10.1, end-1, best-14, daf-22, pan-1, flor-1, dif-1, aagr-2, mua-3, hacl-1, dgat-2, haf-4, C17C3.1
